Organism: Schizosaccharomyces pombe
Source: PomBase single-locus phenotype annotations

Genes whose perturbation gives this phenotype (3):
- arp3 (ARP2/3 actin-organizing complex actin-related protein subunit Arp3): arp3-c1 (amino_acid_mutation, Not assayed or wild type, microscopy) PMID:16864655
- myo1 (myosin I myo1): myo1delta (deletion, microscopy) PMID:16864655
- wsp1 (actin assembly factor): wsp1delta (deletion, microscopy) PMID:16864655

Phenotype: delayed onset of cell separation after cytokinesis
A cellular process phenotype observed in the vegetative growth phase of the life cycle in which cell separation after cytokinesis begins later than normal.
Identifier: FYPO:0006797
Synonyms: delayed cell separation after cytokinesis; delayed onset of cell separation after cytokinesis during vegetative growth; delayed onset of mitotic cytokinetic cell separation; delayed onset of septum digestion after cytokinesis
Parent terms: is a abnormal cell separation after cytokinesis
